6-phosphogluconolactonase activity
Bos taurus, Gene Ontology annotations

Catalysis of the reaction: 6-O-phosphono-D-glucono-1,5-lactone + H2O = 6-phospho-D-gluconate + H+.

Identifier: GO:0017057
Parent terms: is a carboxylic ester hydrolase activity
Aspect: molecular function
Evidence codes: IBA biological aspect of ancestor; IEA electronic annotation

Genes annotated directly (2):
- SPSB1 (splA/ryanodine receptor domain and SOCS box containing 1): enables, IEA
- PGLS (6-phosphogluconolactonase): enables, IEA; IBA
